post-embryonic animal organ development (GO:0048569)
Caenorhabditis elegans, WormEnrichr library Coexpression Predicted GO Biological Process 2018

Set type: genes predicted for the term from their co-expression with genes already linked to it

Genes (96):
sax-3, set-16, noca-1, eya-1, dpy-27, cwn-2, lat-1, hmr-1, nab-1, wdr-20, rhgf-2, mec-6, elt-6, rbr-2, efn-4, kal-1, daf-1, mab-20, col-121, egl-46, let-418, gldi-4, ceh-20, sdn-1, zfp-1,
pqn-80, let-526, coh-1, hmp-1, pbrm-1, pxf-1, sor-1, grdn-1, magi-1, cam-1, unc-71, dpy-22, vab-3, ebax-1, ldb-1, egl-27, sup-37, pha-4, cdh-3, C56E6.2, daf-19, atf-2, exc-4, ced-5, mix-1,
mbk-2, snx-27, ina-1, let-19, let-607, goa-1, dsh-1, apb-1, csk-1, mel-11, let-502, ceh-34, spat-3, klp-20, F47G4.4, syd-2, rin-1, wnk-1, Y54G11A.9, ehs-1, ark-1, sax-7, ceh-6, cbp-1, nfyb-1,
pros-1, cnt-2, tol-1, cdc-14, afd-1, marc-4, nsy-4, unc-40, epc-1, pac-1, hsf-1, vab-1, F14B4.1, crb-1, bet-1, hbl-1, sur-2, aqp-2, lgl-1, smp-1, rnp-1
